Organism: Mus musculus
Source: Mouse Genome Informatics, Mammalian Phenotype annotations of single-gene genotypes

Genes whose perturbation gives this phenotype (13):
- f: f/f
- Etl4 (enhancer trap locus 4): Etl4<Gt(pU8)80211Imeg>/Etl4<Gt(pU8)80211Imeg> PMID:16204209
- Clec3b (C-type lectin domain family 3, member b): Clec3b<tm1Umw>/Clec3b<tm1Umw> PMID:11604516
- Cilk1 (ciliogenesis associated kinase 1): Cilk1<tm1.1Zfu>/Cilk1<tm1.1Zfu> PMID:29098359
- Hes7 (hes family bHLH transcription factor 7): Hes7<tm1Kag>/Hes7<tm1Kag> PMID:11641270
- Twsg1 (twisted gastrulation BMP signaling modulator 1): Twsg1<tm1Emdr>/Twsg1<tm1Emdr> PMID:14681194
- Npr3 (natriuretic peptide receptor 3): Npr3<stri>/Npr3<stri> PMID:10468599
- Hspg2 (perlecan (heparan sulfate proteoglycan 2)): Hspg2<tm1Ref>/Hspg2<tm1Ref> PMID:12814946
- Rpl10a (ribosomal protein L10A): Rpl10a<em2Mbar>/Rpl10a<em2Mbar> PMID:36123354
- am (amputated): am/am PMID:670860
- Pax1 (paired box 1): Pax1<un>/Pax1<un>
- Nell1 (NEL-like 1): Nell1<l7R6-6R>/Nell1<l7R6-6R> PMID:16537572
- Tbx6 (T-box 6): Tbx6<rv>/Tbx6<rv> PMID:4073528

Phenotype: abnormal intervertebral disk development
any anomaly in the formation of the cartilaginous and gelatinous structure found between vertebrae
Identifier: MP:0005229
Synonyms: abnormal intervertebral disc development; abnormal intervertebral disc formation; abnormal intervertebral disk formation
Parent terms: is a abnormal cartilage development; is a abnormal intervertebral disk morphology; is a abnormal vertebrae development
